Organism: Homo sapiens
Source: Probes & Drugs

Targets (4):
- KDM4C (lysine demethylase 4C): biochemical pActivity 5.52
- KDM5C (lysine demethylase 5C): biochemical pActivity 6.4
- KDM5B (lysine demethylase 5B): biochemical pActivity 7.11
- KDM5A (lysine demethylase 5A): biochemical pActivity 6.69

Compound: CPI 4203
